Organism: Homo sapiens
Source: ChEA3 tissue library, innate immunity
Content: genes co-expressed with the factor in samples of this tissue

Co-expressed genes (300):
MTFR2, HMMR, DEPDC1, DNA2, MCM10, ANLN, SMC4, MCM4, DLX2, CDC25A, MCM6, PLK4, HSP90AB1, CDC6, BRCA1, NCAPD3, PPP1CC, ATAD2, LRPPRC, LNP1, NUSAP1, ERCC6L, PRC1, MCM8, MCM7,
MCM2, MCM3, TICRR, ACRV1, CDCA2, POLQ, CHAF1A, FOXM1, KIF14, HNRNPCP1, POLA1, C5orf34, UTP20, KIF18A, DIAPH3, NOP56, LARP4, INTS2, UHRF1, NCAPG2, E2F8, RPSAP44, ATAD5, KHSRP, TFDP1,
FANCI, KIF11, SKA3, STIL, ORC1, TCP1, CEP55, HNRNPC, ESCO2, NCAPD2, BUB1B, SCML2, HJURP, NPM1, NOLC1, PRR11, HSPD1, KIF20B, MAD2L1, PCF11, KNL1, TTK, RRM1, KNTC1, TOP2A,
SHCBP1, SBNO1, NUF2, MKI67, GTSE1, RFC3, RAD54L, RBL1, MRPS31P2, TRIM75, CCNE1, CKAP2, NCAPG, CSE1L, MYBL2, UBE2C, TPX2, WDHD1, DLGAP5, DTL, PA2G4, CENPA, FNDC7, BMS1, FEN1,
AURKA, RSL1D1, PAICS, KIF2C, SRPK1, CKAP2L, CDT1, TIMELESS, SASS6, CIP2A, DHX9, NAT10, STAG1, RP11-35N6.6, TXLNG, HAUS6, RUMY3, TMPO, CHEK1, PTP4A2P1, TUFT1, RP11-15H20.8, ANKRD31, MED1, NDC1,
GMNN, NAA15, BLM, ASPM, TNFRSF10D, ZBTB11, MYH2, NPY1R, BAZ1B, CH507-236L23.2, CH507-338C24.2, GOLGA6A, CDCA7, UBE2T, CDK1, CCT5, NAALAD2, CDCA8, LIN52, HASPIN, NOM1, RP11-2C24.5, EXO1, RMND5A, NUTM2F,
HMGB1P20, PARPBP, KIF15, GINS1, DHFR, HSD11B2, WASHC2A, DSCC1, NUP50, SRSF1, DNAJA1, RCC1, SMC2, BAG2, LRRIQ4, CENPH, NUP160, VIRMA, CDKL4, SNAPC1, DDN, OOSP1, PLK1, GLYR1, MND1,
C1orf116, YTHDF3, TAF5, TIGD3, PCDH19, BPTF, CDC25C, MRPS15P1, TRIM64EP, MELK, SGO2, ATP2A2, HSPA4, HSP90B1, SF3B3, RPS15AP36, KLHL15, INCENP, SRRT, PPM1D, RRP15, KMT5A, HEATR1, NOP58, ZNF721,
RFWD3, DHX15, CS, IMPG1, PUS7, ANAPC1, SIX4, GRIN2C, CENPE, CYB5B, CCT8, TUBB, MYH8, RP11-104H15.12, GAGE10, WDR76, WNT11, CENPU, SLC10A5, CENPL, ILF2, KPNA2, RP11-381E24.1, BRIX1, TRIM64,
TPTE2, CTRB2, POLR2A, GMPS, NAA16, GINS2, ATP2A1, ZWINT, PIWIL2, CFAP20, MCTS2, IRS4, USP1, BHLHA15, POLR1B, NUP153, NUP155, PBK, ODC1, BORA, WDR62, GHC-602D8.2, VARS1, RP11-50D9.4, HSFY3P,
CEP162, KRTAP5-1, ZKSCAN8P1, ILF3, UBAP2, CYP2U1, METAP2, DDX21, POLE2, NUP205, CENPN, CTD-2666L21.1, ZBTB2, ELOVL4, NEK2, CEP72, KIF23, CCT2, PGAM5, ZC3H18, NOP14, RACGAP1, BUB1, DKC1, PCNA,
SLC25A31, RP11-432B6.3, UTP4, SLFN13, U2SURP, GOLGA6B, NDC80, PPAT, MAGEB17, WASHC2C, PRKDC, GCSHP5, CNTF, KIFC1, CDH24, KIF4A, GET4, SSXP10, RAN, USP7, RAD51AP1, AC006486.9, BEND3P3, HAO2, TMEM183A

Transcription factor: ZNF367 (zinc finger protein 367)
